Organism: Caenorhabditis elegans
Source: WormEnrichr library Coexpression Predicted GO Biological Process 2018
Set type: genes predicted for the term from their co-expression with genes already linked to it

Genes (200):
abts-3, acy-1, acy-2, aex-3, amt-3, apa-2, B0198.3, bug-1, C24A8.6, cab-1, camt-1, cca-1, ccb-1, cccp-1, cdka-1, ceh-14, ceh-24, cfi-1, cha-1, che-12, che-3, ckr-2, clip-1, cls-3, cmk-1,
cpna-5, cst-2, daf-2, daf-3, daf-37, daf-4, daf-5, daf-8, dep-1, dgk-1, dkf-2, dop-2, dop-5, dop-6, dyn-1, dys-1, eat-4, eat-6, egl-10, egl-19, egl-2, egl-21, egl-4, egl-8, epg-5,
exc-7, F10E7.9, F21D12.3, F54C9.7, flp-1, fmi-1, frm-1, frm-3, gap-1, gar-1, gar-2, gbb-1, gbb-2, gck-4, gcy-22, gcy-28, gcy-8, glc-3, gpa-7, gpcp-1, grk-2, hda-4, hecd-1, hif-1, hpo-11,
ida-1, ipla-2, jac-1, jnk-1, jph-1, K11H12.9, kcc-2, kin-1, klc-2, kpc-1, lad-2, let-765, lgc-39, lgc-56, lgc-58, lin-14, lin-2, lin-59, lrk-1, lrp-2, M03C11.1, madd-2, madd-4, magi-1, mapk-15,
marc-5, mca-3, mec-1, mgl-2, mgl-3, mnk-1, mrck-1, mrp-6, nca-2, ncx-4, nsf-1, olrn-1, osm-1, osm-3, pac-1, pag-3, par-1, pde-1, pde-3, pde-4, pde-6, pdfr-1, pezo-1, phkb-1, pifk-1A,
plc-1, plx-1, plx-2, ptl-1, ptp-3, qui-1, rbc-1, rbf-1, rimb-1, rpm-1, sad-1, sax-7, scd-2, sel-2, ser-3, set-16, shn-1, slo-1, slo-2, sma-9, spc-1, ssl-1, syd-1, syg-1, tag-180,
tax-6, tbc-8, ten-1, tftc-1, tol-1, tom-1, tpa-1, trk-1, trp-2, tub-2, twk-39, tyra-3, ubc-17, unc-10, unc-103, unc-104, unc-13, unc-14, unc-16, unc-18, unc-2, unc-25, unc-26, unc-31, unc-32,
unc-33, unc-36, unc-40, unc-41, unc-44, unc-51, unc-53, unc-58, unc-63, unc-64, unc-68, unc-7, unc-70, unc-73, unc-77, unc-79, unc-80, unc-9, vab-1, vab-10, vps-50, zag-1, zfh-2, zfp-1, zoo-1

Gene list: activation of GTPase activity (GO:0090630)
